Gene list: cbf1
Species: Homo sapiens
Database: Harmonizome dataset GeneRIF Biological Term Annotations
Set type: biological term
Association: gene-biological term associations from literature-supported statements describing functions of genes
Measurement: association by literature curation

Genes (12):
- RBPJ (recombination signal binding protein for immunoglobulin kappa J region)
- HEY2 (hes related family bHLH transcription factor with YRPW motif 2)
- BCL2A1 (BCL2 related protein A1)
- NOTCH2 (notch receptor 2)
- ATXN1 (ataxin 1)
- NOTCH4 (notch receptor 4)
- CEBPB (CCAAT enhancer binding protein beta)
- CR2 (complement C3d receptor 2)
- HEY1 (hes related family bHLH transcription factor with YRPW motif 1)
- ATXN1L (ataxin 1 like)
- NOTCH3 (notch receptor 3)
- NOTCH1 (notch receptor 1)
